Transcription factor: ZNF564 (zinc finger protein 564)
Species: Homo sapiens
Database: ChEA3 tissue library, ovary
Content: genes co-expressed with the factor in samples of this tissue

Co-expressed genes (300):
ZNF627, ZNF709, ZNF441, ZNF440, ZNF443, ZNF121, ZNF700, ZNF844, ZNF136, ZNF266, ZNF681, ZNF559-ZNF177, TMEM106B, EXOC1, SPAST, ZNF254, ZYG11B, RASSF9, ZNF678, ZNF791, PPM1A, ALG10B, TIA1, ZNF561, ZNF680,
ZNF33A, CTD-2192J16.17, CTNNB1, PCMTD1, FZD3, ZNF43, VPS50, ZNF100, KLHL24, MAN1A2, NRSN1, ZNF98, SLC30A6, VCPIP1, SACK1A, ZNF730, ZNF737, PLCG2, GLRX5, ZNF91, ZNF626, ZNF559, ZNF124, ZNF322, ZNF181,
TCP11L2, ZBTB10, PCMTD2, ARHGAP5, TSLIG2, DPY19L4, DCUN1D1, SLC35A3, SMIM31, NR1D2, ZMYM2, OSBPL10, EPC1, SAMD13, ZNF736, RP11-255H23.2, ZNF148, RO60, ATF7IP, ADD3, COP1, SP3, PPEF2, ZNF558, ZNF845,
BIRC6, KLHDC2, ZNF14, ZNF800, FEM1B, ZBTB44, PDIK1L, XPO1, MOB1A, AFTPH, DENND1B, SUGT1, CPNE3, APPL1, ZNF253, KDM6A, VN1R85P, ZNF721, ZNF485, STK38L, FAM135A, ZNF426, RIMBP3C, ZNF708, TRUB1,
HNRNPLL, ZNF518A, HIPK3, NCKAP1, DNAJC10, MBOAT1, ZNF268, ATL2, FBXL5, ZNF354B, REST, RICTOR, DNASE2, DDX6, ZNF93, TM9SF2, CAPN7, ZBTB41, ZNF813, RBM12B, SLC35A5, MFN1, KANSL1L, CREB1, RSBN1L,
ATM, FNIP1, ZNF770, CD46, RP11-705C15.2, ZNF772, YIPF4, RP11-211A18.2, ZNF439, PPP4R2, MRPL42, SYAP1, ZNF846, CAND1, ZNF33B, KLHL28, SYNJ2BP, ZNF44, CMTM6, FGD4, ZNF451, ZNF506, ZFX, HBP1, H2BC4,
PUS7L, PRELID2, OXR1, TBL1XR1, PLLP, PRKCI, TMEM67, RNPC3, WDR48, VPS8, SERP1, ZNF433, ZNF808, DYRK2, SUMF1, BNIP3P8, PTPN4, SAMD9, PHIP, SETD3, ARL5A, CTD-2666L21.1, METTL8, PPP1R9A, ARPC5,
AC004945.1, MGA, ARHGAP12, MAGT1, ZNF718, NBAS, ZNF250, ZNF823, BMPR1A, NDUFB1, LRRC19, TMEM165, CARF, SINHCAF, PEX13, ZNF525, ING4, ARHGEF3, RGS9, PIAS2, PPP4R3B, B3GNT2, SKIL, MAP4K3, SCAI,
MAT2B, ZDHHC20, RP11-812I20.2, LSM8, ZNF701, ZNF107, FHIP2A, GMCL1, TMEM128, ZNF208, PTAR1, PBRM1, CREBRF, SFT2D2, ZNF611, RP5-1198O20.5, NUP133, ZC2HC1A, NAALADL2, FAM8A1, ZMYM6, EDEM3, AHR, FRS2, ZNF493,
ZNF625, H4C4, MPP7, PHC3, ZNF117, CFAP418, PEX1, DTD2, LIN7C, ZNF480, THNSL1, XIAP, H1-2, THUMPD1, SUCO, ZNF69, CTD-2245F17.3, ZNF304, ARID2, SUDS3, RIMBP3, ZNF595, UBXN2A, STAG2, SLC44A1,
CXorf38, ITCH, KIAA0232, ZNF562, KCTD12, NAPEPLD, NAB1, TMED2, ZNF257, FLVCR1, HSPE1P13, BBIP1, CAPZA2, ZNF644, ZNF529, ERBB4, TRBVA, ZNF490, SAMTOR, CUL5, ZNF836, SLC5A3, KLHL9, ZNF616, N4BP2,
SDCBPP1, PIGC, IRF2BP2, FBXL3, SGMS1, ZNF763, C5orf24, SMIM8, TSC22D1, ZNF292, MTX2, CHD9, SP1, ZNF816, PCNP, ZBTB37, ZDHHC21, ANKIB1, ZNF37A, TMEM68, TMEM260, PATJ, DSG2, ZNF252P, UHMK1
